GO term: P-type zinc transporter activity
Species: Escherichia coli K-12
Database: Gene Ontology annotations
Description: Enables the transfer of a solute or solutes from one side of a membrane to the other according to the reaction: ATP + H2O + Zn2+(in) = ADP + phosphate + Zn2+(out).
Identifier: GO:0016463
Synonyms: ATP phosphohydrolase (Zn2+-exporting); zinc-translocating P-type ATPase activity
Parent terms: is a zinc ion transmembrane transporter activity; is a P-type ion transporter activity; is a ATPase-coupled monoatomic cation transmembrane transporter activity
Aspect: molecular function
Evidence codes: EXP inferred from experiment; IDA direct assay; IEA electronic annotation

Genes annotated directly (1):
- zntA (Zn(2(+))/Cd(2(+))/Pb(2(+)) exporting P-type ATPase): enables, IDA PMID:10660539; EXP PMID:17326661; IDA PMID:9405611; IEA
